GO term: cohesin unloader activity
Species: Xenopus tropicalis
Database: Gene Ontology annotations
Description: Facilitating a conformational change to unload a cohesin complex from sister chromatids.
Identifier: GO:0140670
Synonyms: cohesin unloading activity
Parent terms: is a catalytic activity, acting on DNA
Aspect: molecular function
Evidence codes: IBA biological aspect of ancestor

Genes annotated directly (2):
- pds5a (PDS5 cohesin associated factor A): enables, IBA
- pds5b (PDS5 cohesin associated factor B): enables, IBA
